Organism: Homo sapiens
Source: Harmonizome dataset HMDB Metabolites of Enzymes
Set type: metabolite
Association: protein-metabolite associations by manual literature curation
Measurement: association by literature curation

Genes (80):
- ACAP1 (ArfGAP with coiled-coil, ankyrin repeat and PH domains 1)
- ASAP1 (ArfGAP with SH3 domain, ankyrin repeat and PH domain 1)
- ATP10A (ATPase phospholipid transporting 10A (putative))
- ATP10B (ATPase phospholipid transporting 10B (putative))
- ATP10D (ATPase phospholipid transporting 10D (putative))
- ATP11A (ATPase phospholipid transporting 11A)
- ATP11B (ATPase phospholipid transporting 11B (putative))
- ATP11C (ATPase phospholipid transporting 11C (ATP11C blood group))
- ATP8A1 (ATPase phospholipid transporting 8A1)
- ATP8A2 (ATPase phospholipid transporting 8A2)
- ATP8B1 (ATPase phospholipid transporting 8B1)
- ATP8B2 (ATPase phospholipid transporting 8B2)
- ATP8B3 (ATPase phospholipid transporting 8B3)
- ATP8B4 (ATPase phospholipid transporting 8B4 (putative))
- ATP9A (ATPase phospholipid transporting 9A)
- CAVIN2 (caveolae associated protein 2)
- INPP5D (inositol polyphosphate-5-phosphatase D)
- INPPL1 (inositol polyphosphate phosphatase like 1)
- PIGA (phosphatidylinositol glycan anchor biosynthesis class A)
- PIGB (phosphatidylinositol glycan anchor biosynthesis class B)
- PIGC (phosphatidylinositol glycan anchor biosynthesis class C)
- PIGF (phosphatidylinositol glycan anchor biosynthesis class F)
- PIGG (phosphatidylinositol glycan anchor biosynthesis class G (EMM blood group))
- PIGH (phosphatidylinositol glycan anchor biosynthesis class H)
- PIGL (phosphatidylinositol glycan anchor biosynthesis class L)
- PIGM (phosphatidylinositol glycan anchor biosynthesis class M)
- PIGN (phosphatidylinositol glycan anchor biosynthesis class N)
- PIGO (phosphatidylinositol glycan anchor biosynthesis class O)
- PIGQ (phosphatidylinositol glycan anchor biosynthesis class Q)
- PIGS (phosphatidylinositol glycan anchor biosynthesis class S)
- PIGT (phosphatidylinositol glycan anchor biosynthesis class T)
- PIGU (phosphatidylinositol glycan anchor biosynthesis class U)
- PIGV (phosphatidylinositol glycan anchor biosynthesis class V)
- PIGW (phosphatidylinositol glycan anchor biosynthesis class W)
- PIGX (phosphatidylinositol glycan anchor biosynthesis class X)
- PIGY (phosphatidylinositol glycan anchor biosynthesis class Y)
- PIGZ (phosphatidylinositol glycan anchor biosynthesis class Z (Gwada blood group))
- PIK3C3 (phosphatidylinositol 3-kinase catalytic subunit type 3)
- PIK3CA (phosphatidylinositol-4,5-bisphosphate 3-kinase catalytic subunit alpha)
- PIK3CB (phosphatidylinositol-4,5-bisphosphate 3-kinase catalytic subunit beta)
- PIK3CD (phosphatidylinositol-4,5-bisphosphate 3-kinase catalytic subunit delta)
- PIK3CG (phosphatidylinositol-4,5-bisphosphate 3-kinase catalytic subunit gamma)
- PIP4P1 (phosphatidylinositol-4,5-bisphosphate 4-phosphatase 1)
- PIP4P2 (phosphatidylinositol-4,5-bisphosphate 4-phosphatase 2)
- PISD (phosphatidylserine decarboxylase)
- PITPNA (phosphatidylinositol transfer protein alpha)
- PITPNB (phosphatidylinositol transfer protein beta)
- PITPNC1 (phosphatidylinositol transfer protein cytoplasmic 1)
- PITPNM1 (phosphatidylinositol transfer protein membrane associated 1)
- PITPNM2 (phosphatidylinositol transfer protein membrane associated 2)
- PITPNM3 (PITPNM family member 3)
- PLA1A (phospholipase A1 member A)
- PLCB1 (phospholipase C beta 1)
- PLCB2 (phospholipase C beta 2)
- PLCB3 (phospholipase C beta 3)
- PLCB4 (phospholipase C beta 4)
- PLCD1 (phospholipase C delta 1)
- PLCD3 (phospholipase C delta 3)
- PLCD4 (phospholipase C delta 4)
- PLCE1 (phospholipase C epsilon 1)
- PLCG1 (phospholipase C gamma 1)
- PLCG2 (phospholipase C gamma 2)
- PLCH1 (phospholipase C eta 1)
- PLCH2 (phospholipase C eta 2)
- PLCXD1 (phosphatidylinositol specific phospholipase C X domain containing 1)
- PLCXD2 (phosphatidylinositol specific phospholipase C X domain containing 2)
- PLCXD3 (phosphatidylinositol specific phospholipase C X domain containing 3)
- PLCZ1 (phospholipase C zeta 1)
- PLEKHA8 (pleckstrin homology domain containing A8)
- PLSCR1 (phospholipid scramblase 1)
- PLSCR2 (phospholipid scramblase 2)
- PLSCR3 (phospholipid scramblase 3)
- PLSCR4 (phospholipid scramblase 4)
- PLSCR5 (phospholipid scramblase family member 5)
- PLTP (phospholipid transfer protein)
- PREX1 (phosphatidylinositol-3,4,5-trisphosphate dependent Rac exchange factor 1)
- PTDSS1 (phosphatidylserine synthase 1)
- PTDSS2 (phosphatidylserine synthase 2)
- PTEN (phosphatase and tensin homolog)
- TPTE2 (transmembrane phosphoinositide 3-phosphatase and tensin homolog 2)

Gene set: PIP2(20:0/18:2(9Z,12Z))
Link: http://www.hmdb.ca/metabolites/HMDB10114
